Organism: Homo sapiens
Source: miEAA, GO Annotations indirect mature

microRNAs (74):
- hsa-miR-642b-5p
- hsa-miR-7110-5p
- hsa-miR-3168
- hsa-miR-378c
- hsa-miR-6134
- hsa-miR-597-5p
- hsa-miR-378b
- hsa-miR-188-5p
- hsa-miR-6077
- hsa-miR-378f
- hsa-miR-6894-3p
- hsa-miR-148b-5p
- hsa-miR-18a-3p
- hsa-miR-6782-5p
- hsa-miR-6811-3p
- hsa-miR-378a-3p
- hsa-miR-6874-3p
- hsa-miR-4710
- hsa-miR-615-3p
- hsa-miR-6514-3p
- hsa-miR-378d
- hsa-miR-4638-3p
- hsa-miR-210-3p
- hsa-miR-4756-3p
- hsa-miR-518c-5p
- hsa-miR-4787-5p
- hsa-miR-6516-3p
- hsa-miR-484
- hsa-miR-136-5p
- hsa-miR-3919
- hsa-miR-544a
- hsa-miR-378i
- hsa-miR-4292
- hsa-miR-451b
- hsa-miR-155-5p
- hsa-miR-6797-3p
- hsa-miR-548n
- hsa-miR-200c-3p
- hsa-miR-378h
- hsa-miR-6758-5p
- hsa-miR-6856-5p
- hsa-miR-135b-3p
- hsa-miR-7854-3p
- hsa-miR-4520-3p
- hsa-miR-1294
- hsa-miR-183-5p
- hsa-miR-548e-5p
- hsa-miR-514a-5p
- hsa-miR-6076
- hsa-miR-570-3p
- hsa-miR-4308
- hsa-miR-92a-3p
- hsa-miR-422a
- hsa-miR-539-5p
- hsa-miR-3672
- hsa-miR-6752-5p
- hsa-miR-1914-5p
- hsa-miR-670-5p
- hsa-miR-6842-5p
- hsa-miR-6771-3p
- hsa-miR-298
- hsa-miR-3650
- hsa-miR-483-5p
- hsa-miR-4662a-3p
- hsa-miR-5584-3p
- hsa-miR-6791-5p
- hsa-miR-4482-3p
- hsa-miR-577
- hsa-miR-331-3p
- hsa-miR-887-3p
- hsa-miR-668-3p
- hsa-miR-100-5p
- hsa-miR-378e
- hsa-miR-1252-5p

microRNA set: regulation of oxidative stress-induced intrinsic apoptotic signaling pathway (GO:1902175)
